Organism: Mus musculus
Source: Mouse Genome Informatics, Mammalian Phenotype annotations of single-gene genotypes

Genes whose perturbation gives this phenotype (3):
- Notch2 (notch 2): Notch2<tm1Grid>/Notch2<tm1Grid> PMID:11171333
- Pdgfb (platelet derived growth factor subunit B): Pdgfb<tm1Cbet>/Pdgfb<tm1Cbet> PMID:7958863
- Pdgfrb (platelet derived growth factor receptor, beta polypeptide): Pdgfrb<tm1Sor>/Pdgfrb<tm1Sor> PMID:7958864; Pdgfrb<tm2Sor>/Pdgfrb<tm2Sor> PMID:7958864

Phenotype: absent mesangial cell
absence of the phagocytic cells in the capillary tuft of the renal glomerulus, normally interposed between endothelial cells and the basement membrane in the central or stalk region of the tuft
Identifier: MP:0011429
Synonyms: absent deep cell; absent intercapillary cell; absent intraglomerular mesangial cell
Parent terms: is a decreased mesangial cell number
